Gene set: Narcolepsy type 1 ORPHA:2073
Species: Homo sapiens
Database: Enrichr library Orphanet Augmented 2021
Set type: genes associated with a disease
Resource: http://www.orphadata.org/

Genes (108):
- ABI3 (ABI family member 3)
- AIF1 (allograft inflammatory factor 1)
- ALOX5AP (arachidonate 5-lipoxygenase activating protein)
- AOAH (acyloxyacyl hydrolase)
- ARHGAP30 (Rho GTPase activating protein 30)
- ARHGAP9 (Rho GTPase activating protein 9)
- BIN2 (bridging integrator 2)
- C1orf162 (chromosome 1 open reading frame 162)
- CCL4 (C-C motif chemokine ligand 4)
- CD300A (CD300a molecule)
- CD37 (CD37 molecule)
- CD48 (CD48 molecule)
- CD52 (CD52 molecule)
- CD53 (CD53 molecule)
- CD74 (CD74 molecule)
- CD84 (CD84 molecule)
- CD86 (CD86 molecule)
- CIITA (class II major histocompatibility complex transactivator)
- CLECL1 (C-type lectin like 1)
- CORO1A (coronin 1A)
- CTSH (cathepsin H)
- CYTH4 (cytohesin 4)
- CYTIP (cytohesin 1 interacting protein)
- DOK2 (docking protein 2)
- DPEP2 (dipeptidase 2)
- EVI2A (ecotropic viral integration site 2A)
- EVI2B (ecotropic viral integration site 2B)
- FCER1G (Fc epsilon receptor Ig)
- FCGR3A (Fc gamma receptor IIIa)
- FGD2 (FYVE, RhoGEF and PH domain containing 2)
- FGR (FGR proto-oncogene, Src family tyrosine kinase)
- GIMAP5 (GTPase, IMAP family member 5)
- GMFG (glia maturation factor gamma)
- GPR132 (G protein-coupled receptor 132)
- GPR183 (G protein-coupled receptor 183)
- GPR65 (G protein-coupled receptor 65)
- HAVCR2 (hepatitis A virus cellular receptor 2)
- HCK (HCK proto-oncogene, Src family tyrosine kinase)
- HCLS1 (hematopoietic cell-specific Lyn substrate 1)
- HCRT (hypocretin neuropeptide precursor)
- HCST (hematopoietic cell signal transducer)
- HLA-DQB1 (major histocompatibility complex, class II, DQ beta 1)
- HLA-DRB1 (major histocompatibility complex, class II, DR beta 1)
- HVCN1 (hydrogen voltage gated channel 1)
- IKZF1 (IKAROS family zinc finger 1)
- IL10RA (interleukin 10 receptor subunit alpha)
- IL12RB1 (interleukin 12 receptor subunit beta 1)
- IL16 (interleukin 16)
- IL2RG (interleukin 2 receptor subunit gamma)
- IPCEF1 (interaction protein for cytohesin exchange factors 1)
- IRAG2 (inositol 1,4,5-triphosphate receptor associated 2)
- IRF8 (interferon regulatory factor 8)
- ITGAL (integrin subunit alpha L)
- ITGAM (integrin subunit alpha M)
- ITGAX (integrin subunit alpha X)
- ITGB2 (integrin subunit beta 2)
- JAML (junction adhesion molecule like)
- LAIR1 (leukocyte associated immunoglobulin like receptor 1)
- LAPTM5 (lysosomal protein transmembrane 5)
- LAT2 (linker for activation of T cells family member 2)
- LCP2 (lymphocyte cytosolic protein 2)
- LILRB1 (leukocyte immunoglobulin like receptor B1)
- LILRB2 (leukocyte immunoglobulin like receptor B2)
- LILRB4 (leukocyte immunoglobulin like receptor B4)
- LSP1 (lymphocyte specific protein 1)
- LST1 (leukocyte specific transcript 1)
- LY86 (lymphocyte antigen 86)
- MNDA (myeloid cell nuclear differentiation antigen)
- MOG (myelin oligodendrocyte glycoprotein)
- MYO1F (myosin IF)
- MYO1G (myosin IG)
- N4BP2L1 (NEDD4 binding protein 2 like 1)
- NCF1 (neutrophil cytosolic factor 1)
- NCF1B (neutrophil cytosolic factor 1B (pseudogene))
- NCF1C (neutrophil cytosolic factor 1C (pseudogene))
- NCF4 (neutrophil cytosolic factor 4)
- NCKAP1L (NCK associated protein 1 like)
- P2RX7 (purinergic receptor P2X 7)
- P2RY11 (purinergic receptor P2Y11)
- PARVG (parvin gamma)
- PIK3R5 (phosphoinositide-3-kinase regulatory subunit 5)
- PIK3R6 (phosphoinositide-3-kinase regulatory subunit 6)
- PLEK (pleckstrin)
- PSTPIP1 (proline-serine-threonine phosphatase interacting protein 1)
- PTPRC (protein tyrosine phosphatase receptor type C)
- RASAL3 (RAS protein activator like 3)
- RCSD1 (RCSD domain containing 1)
- RNASE6 (ribonuclease A family member 6)
- S1PR4 (sphingosine-1-phosphate receptor 4)
- SAMSN1 (SAM domain, SH3 domain and nuclear localization signals 1)
- SASH3 (SAM and SH3 domain containing 3)
- SELL (selectin L)
- SELPLG (selectin P ligand)
- SLAMF1 (signaling lymphocytic activation molecule family member 1)
- SNX20 (sorting nexin 20)
- SPI1 (Spi-1 proto-oncogene)
- TAGAP (T cell activation RhoGTPase activating protein)
- TASL (TLR adaptor interacting with endolysosomal SLC15A4)
- TIPE2 (TNF alpha induced protein 8 like 2)
- TLR7 (toll like receptor 7)
- TMC8 (transmembrane channel like 8)
- TMEM273 (transmembrane protein 273)
- TNFSF4 (TNF superfamily member 4)
- TRAF3IP3 (TRAF3 interacting protein 3)
- TYROBP (transmembrane immune signaling adaptor TYROBP)
- WAS (WASP actin nucleation promoting factor)
- WDFY4 (WDFY family member 4)
- ZNF365 (zinc finger protein 365)
